Set: KU63794
Species: Homo sapiens
Database: KEA3, KinomeScan library
Content: kinases bound by a drug in KINOMEscan assays

Kinases bound (10):
- MKNK1 (MAPK interacting serine/threonine kinase 1)
- PIK3CD (phosphatidylinositol-4,5-bisphosphate 3-kinase catalytic subunit delta)
- ROCK2 (Rho associated coiled-coil containing protein kinase 2)
- PIK3CB (phosphatidylinositol-4,5-bisphosphate 3-kinase catalytic subunit beta)
- PIK3C2G (phosphatidylinositol-4-phosphate 3-kinase catalytic subunit type 2 gamma)
- MTOR (mechanistic target of rapamycin kinase)
- PIK3CA (phosphatidylinositol-4,5-bisphosphate 3-kinase catalytic subunit alpha)
- SNRK (SNF related kinase)
- TRPM6 (transient receptor potential cation channel subfamily M member 6)
- PIK3CG (phosphatidylinositol-4,5-bisphosphate 3-kinase catalytic subunit gamma)
